# Weberian vertebra

Organism: Danio rerio
Source: ZFIN single-gene phenotypes, by affected structure or process
Aspect: zebrafish anatomy

The first four vertebrae, which are part of the Weberian apparatus.

Genes whose perturbation gives this phenotype (2):
- trpm7 (transient receptor potential cation channel, subfamily M, member 7): (condensed) trpm7<j124e1/j124e1> ZDB-PUB-050413-15
- meox1 (mesenchyme homeobox 1): (neural arch fused with Weberian vertebra centrum) meox1<tm26/tm26> (TU) ZDB-PUB-181003-18; (fused with Weberian vertebra) meox1<tm26/tm26> (TU) ZDB-PUB-181003-18

Further genes annotated to more specific terms (9):
- adrb3b (adrenoceptor beta 3b)
- aldh1a2 (aldehyde dehydrogenase 1 family, member A2)
- chd7 (chromodomain helicase DNA binding protein 7)
- fgfr3 (fibroblast growth factor receptor 3)
- hmx1 (H6 family homeobox 1)
- hoxb5a (homeobox B5a)
- hoxb6a (homeobox B6a)
- hoxc6a (homeobox C6a)
- nkx3-2 (NK3 homeobox 2)

Identifier: ZFA:0001190
Synonyms: Weberian vertebrae
Parent terms: is a precaudal vertebra; part of Weberian apparatus
Child terms with annotated genes: vertebra 1 (4); vertebra 2 (8); vertebra 3 (5); vertebra 4 (3)
